Organism: Homo sapiens
Source: Gene Ontology annotations
Aspect: biological process
Evidence codes: IEA electronic annotation; ISS sequence or structural similarity

Genes annotated directly (1):
- TREM2 (triggering receptor expressed on myeloid cells 2): involved in, ISS; IEA

GO term: positive regulation of complement activation, classical pathway
Any process that activates or increases the frequency, rate or extent of complement activation by the classical pathway.
Identifier: GO:0045960
Synonyms: positive regulation of complement cascade, classical pathway; up regulation of complement activation, classical pathway; up-regulation of complement activation, classical pathway; upregulation of complement activation, classical pathway
Parent terms: is a positive regulation of humoral immune response mediated by circulating immunoglobulin; is a regulation of complement activation, classical pathway; is a positive regulation of complement activation
Regulates: positively regulates complement activation, classical pathway
